Organism: Homo sapiens
Source: Enrichr library BioPlex 2017
Set type: proteins that physically interact with the named protein or belong to its complex
Resource: http://bioplex.hms.harvard.edu/

Genes (27):
ATXN2, DISC1, ELOC, HIF1AN, DENND4A, SALL2, RICTOR, ZNF318, KIAA1671, TROAP, CUL5, GON4L, TOP2B, ZSWIM8, SAMD11, EIF4ENIF1, USP54, ERF, FOXP4, KATNB1, SATB2, LARP4B, KATNA1, ZNHIT6, LCOR,
TOP2A, ARHGAP32

Gene list: ASB3
